Transcription factor: NR1H3 (nuclear receptor subfamily 1 group H member 3)
Species: Homo sapiens
Database: ChEA3 tissue library, lymphatic
Content: genes co-expressed with the factor in samples of this tissue

Co-expressed genes (300):
RASSF4 IL18 AC011515.2 TNFSF13 NPL CTSZ PLA2G2D BIRC7 PLA2G7 TMEM150B DAZL NFKBIE RP11-514P8.6 UBD AKR1A1 HLA-DPA3 KEL CLEC10A TRBJ2-4 NT5DC4 IFI30 AC012314.1 AC012314.2 AC012314.3 AC012314.4
AC012314.5 AC012314.6 HLA-DMA CD68 DNPH1 CHIT1 RENBP RP11-420C9.1 NPC2 ZC2HC1B SPI1 DCANP1 RP11-494O16.3 RPS28P7 TIFAB TRBJ2-6 ERH GTSF1L OR2I1 LTO1P1 PFDN6 WAS CRYBB1 VOPP1 USF1
RPS7 CCM2 PRKCD EPOP DOK3 SEMA4A RPL8 TRPC2 HCK C1QA MEP1A LGALS2 FAM156B SLAMF8 RP11-120K18.3 SULT1C2 COX6CP2 RP5-882O7.1 EBI3 LAMTOR4 TRBJ2-2P RAB20 IFNGR2 CLPSL2 RPL36A
PABPN1 TNFAIP2 AKT1 MAN2B1 SLC25A6 RPL7AP64 RP1-151B14.9 RP11-583F2.6 SNRPA SLC2A5 RP11-493L12.6 OR2B6 SEC61B BLNK IGHJ3P CLK2 ERAS GET4 COTL1 MZB1 RASA4 CYP27A1 RP4-798A17.5 BNIP3P3 FAM78B
RPL12 SCT RP11-168A11.4 RGL2 TTC41P BOP1 HESX1 TRBJ2-5 PRKRIP1 USF2 NADK IFNA4 DTX1 PTPN18 CSTA RP11-673C5.1 NAPSB PTGDS NSUN5P2 GSDMD TEKT5 PHF21B MTCO1P3 IGLJ1 RPL29
PLEK SNX8 UPK3BL1 VEGFB AIF1 RASA4B FCGRT MT-ATP8 DDX56 RP11-927P21.8 TOR3A OXER1 CH507-9B2.3 BIK SRMS ARPC1B MAP4K1 AC090954.5 RP11-616K6.1 RPS19BP1 PDAP1 FASTK BAX CXCL10 IGHJ6
XXBAC-BPG170G13.31 TRMT1 CBLN3 BUD23 BPIFA4P FDCSP NCF1 OGFR EFHD2 TRIR CSK NUDT1 CCL18 FUCA1 CCL11 MT-ND3 LCE1B RBP5 RING1 CDK5RAP3 MAGEA9B PSMB4 C1QC BCL2A1 BTNL3
GTF3A VARS2 TOMM6 HAUS7 MRPL24 RPS24 SOWAHD CORO1B FAM50A RP11-290I21.2 CPT1B SMARCD2 RPL6 IGLC4 RP11-302K17.3 ZBTB48 RP1-228P16.1 BNIP3P6 ATP5MF ARHGAP4 MTND3P25 RP11-889L3.1 MAPK11 MMP9 ARF5
AC016700.6 PTGES2 CPSF4 SMPDL3A PPP4C ZNF511 MAP2K2 TBX10 BOLA2B POLR2J ATP5MC2 INPPL1 UNC93B1 CCL19 OR7E140P CHMP4B GTF2IP1 OR2B2 DPP7 MBD3 BNIP3P7 TMSB4XP8 ZACN RPL24 PYM1
RP13-685P2.7 GTPBP6 QARS RAB24 TYMP LY96 DHRS4L2 RPL37 GPX1 AL513523.1 AL513523.2 ADAMDEC1 SNX10 TTLL3 LA16C-13E4.3 F8A1 NOL4 CCHCR1 PPP1R3A CTBP1 RP11-215D10.1 CTXN3 RP11-736N17.11 TMEM119 JTB
HNRNPAB IFNA21 DCSTAMP CHMP2A CXCL9 IGLJ4 ENSA PYCR2 NAGK TSPAN33 ALDH16A1 RPL39 SPMIP7 UAP1L1 CDK9 PRKAR1B RP11-435I10.3 NPAS1 U2AF2 TUBBP9 PRDX1 IGLJ6 PIF1 CCDC106 GPNMB
VN1R9P UQCRH IZUMO1R RP11-38J22.2 RPL35 PELP1 CTSS CHD1L MRM2 EIF3B JDP2 KAT2A FAM30B EMID1 SH2B2 EML6 VN1R85P RPS17 CIRBP RP11-809N8.5 SF3A2 SLC6A7 CH507-9B2.9 ANAPC7 HLA-DRB3
